ISOSORBIDE MONONITRATE
Homo sapiens, DSigDB

Evidence: approved drug, PubChem bioassay activity

Targets (4):
- GUCY1B1 (guanylate cyclase 1 soluble subunit beta 1)
- GUCY1A2 (guanylate cyclase 1 soluble subunit alpha 2)
- GUCY1B2 (guanylate cyclase 1 soluble subunit beta 2 (pseudogene))
- GUCY1A1 (guanylate cyclase 1 soluble subunit alpha 1)
